OCILY3 HAEMATOPOIETIC AND LYMPHOID TISSUE
Homo sapiens, Enrichr library Cancer Cell Line Encyclopedia

Set type: genes highly expressed in a cancer cell line relative to other lines
Resource: https://portals.broadinstitute.org/ccle/home

Genes (280):
RGS1, LOC729121, HIVEP3, IL2, SPMAP2, ZPBP, SLC25A41, TRAV30, LOC100506882, HLA-DPB1, NPR2, CD37, ZNF124, TRAV36DV7, LOC402779, CSK, CNTN6, MAP3K8, PGLYRP1, CXCL10, NAPSB, MEPE, STK4, TAGAP, POU5F1P4,
BCL2, F5, CCL22, DUSP15, CNR2, C12orf42, UBL7, CBARP, FAM30A, PARM1, NLGN4Y, LOC100128374, PRDM2, ARK2N, ARHGAP17, C6orf58, MNMIP1, LTA, CFAP47, LOC284749, WDFY4, OR2M4, LOC100652995, GARIN5B, SPIC,
LOC150577, P2RY10, TRAV21, HCK, TSSK4, CD80, IL10RA, SP140, BANK1, EPHB1, CYP11B2, MTMR6, ZNF101, IL21R, PIM1, TRIM61, LINC00474, MACROD2, CNTNAP4, CYB561A3, IGLL3P, RAB30, MYOCD, CXCL9, ZNF710,
FAM218A, ST7-AS2, MIR155HG, IL4I1, LOC100505481, RACGAP1P1, LOC100507250, PGLYRP3, LOC100507391, LOC541472, LOC283663, KREMEN2, LOC155060, LOC100507299, SCN2A, TASL, PBOV1, TLR9, LOC554206, RFPL3S, CTRB2, CD1C, LOC283914, PPP1R16B, GMIP,
CXCL13, IL16, LINC00158, OTUD4, HYDIN, SLC15A3, PTGDR, PLEK, ANKRD12, ZNF267, ZBTB49, RSPH14, ACTG2, ACKR2, PDIA2, DENND1C, LOC286177, ZNF547, TAF1L, ITGAX, LRRC37A5P, LINC03040, AEN, ZNF8, FGF17,
RAB29, CACNA1B, ARHGAP25, ANAPC10, ZNF586, CCT8L2, NUDT17, RASGRP3, POU3F1, ZNF230, NAF1, BRD7P3, RASL10B, PLK3, PRMT9, ZNF619, ADAM7, CYBB, CD79B, DZANK1, GTSF1L, ASMT, CD300LG, IRF5, GEN1,
ITIH1, PARP15, SNCAIP, LOC400958, TFEC, LOC388387, TNF, C11orf96, SPIB, AFF3, LHFPL3, CD83, FAM181A-AS1, NR6A1, NOVA2, CAMK4, JMJD4, SIT1, LOC401134, ST20, SELL, EGFEM1P, UNC119, ADGRE3, LSM6,
TAKR, EPB41L5, LOC285548, PDZD9, TEKT5, FSTL5, CLECL1, GLRA1, RASGRF1, RUBCNL, SNN, MS4A1, ZNF814, DDX31, MARCHF1, KLHL14, CD40, ASPHD2, NFKBIE, RAB3GAP2, TNFRSF13B, KCNA3, CALHM4, C3orf22, TMIE,
AIM2, LOC285847, CD86, ZC3H12D, KCTD19, CD22, FGF14-IT1, NIBAN3, BLK, LOC100505650, ZSCAN2, XK, ANKRD53, IZUMO2, PRPS1L1, LOC100505960, KCNIP2, LOC100505549, IZUMO4, SPATA31D1, PNOC, CFAP91, PIM2, CHRNE, APLF,
ZNF385C, ELAC1, NFKBID, GCGR, TCFL5, IL12B, SIGLEC10, TREML2, FAM209B, FAM47B, BCL2A1, TSPAN33, BATF, LOC100505750, PPM1L, SH3TC1, TCL1A, HTR3A, LINC00528, ADAM30, ZNF32-AS3, CCR7, IL12A, TLR10, TAS2R16,
LOC100130458, PAX5, TRMT44, EBI3, NCF2, JADE3, LOC730236, HLF, TBC1D22A, SYT12, RGS13, MNDA, LTB, NLRP7, MPEG1, U2AF2, P2RY14, AICDA, FCHSD2, FMO1, LOC729164, LORICRIN, FES, SNX11, LRTM3,
LOC100507065, ZNF891, CXCR5, RAB33A, PLD4
